Organism: Homo sapiens
Source: Enrichr library Rummagene kinases
Set type: gene sets mined from supplementary tables of open-access papers
Resource: https://rummagene.com/

Genes (47):
- LMTK2 (lemur tail kinase 2)
- KIT (KIT proto-oncogene, receptor tyrosine kinase)
- JAK2 (Janus kinase 2)
- FGFR4 (fibroblast growth factor receptor 4)
- ROR1 (ROR family WNT receptor 1)
- ERBB3 (erb-b2 receptor tyrosine kinase 3)
- EPHA6 (EPH receptor A6)
- INSRR (insulin receptor related receptor)
- PDGFRB (platelet derived growth factor receptor beta)
- EPHB3 (EPH receptor B3)
- EPHB1 (EPH receptor B1)
- EPHA1 (EPH receptor A1)
- MUSK (muscle associated receptor tyrosine kinase)
- INSR (insulin receptor)
- IGF1R (insulin like growth factor 1 receptor)
- FER (FER tyrosine kinase)
- JAK3 (Janus kinase 3)
- TYK2 (tyrosine kinase 2)
- RYK (receptor like tyrosine kinase)
- EPHB4 (EPH receptor B4)
- JAK1 (Janus kinase 1)
- RET (ret proto-oncogene)
- PTK2 (protein tyrosine kinase 2)
- FGFR2 (fibroblast growth factor receptor 2)
- FGFR3 (fibroblast growth factor receptor 3)
- PDGFRA (platelet derived growth factor receptor alpha)
- MST1R (macrophage stimulating 1 receptor)
- EPHA5 (EPH receptor A5)
- EPHA4 (EPH receptor A4)
- PTK2B (protein tyrosine kinase 2 beta)
- ERBB2 (erb-b2 receptor tyrosine kinase 2)
- EPHA2 (EPH receptor A2)
- EPHA10 (EPH receptor A10)
- EPHA7 (EPH receptor A7)
- ERBB4 (erb-b2 receptor tyrosine kinase 4)
- EPHB6 (EPH receptor B6)
- FLT3 (fms related receptor tyrosine kinase 3)
- CSF1R (colony stimulating factor 1 receptor)
- EPHB2 (EPH receptor B2)
- LMTK3 (lemur tail kinase 3)
- ROR2 (ROR family WNT receptor 2)
- FGFR1 (fibroblast growth factor receptor 1)
- MET (MET proto-oncogene, receptor tyrosine kinase)
- LMTK1 (lemur tail kinase 1)
- FES (FES proto-oncogene, tyrosine kinase)
- EPHA3 (EPH receptor A3)
- EPHA8 (EPH receptor A8)

Set: PMC3229113-gmb-34-1-587-suppl1.pdf-8-EGFR 1 EGFR
Study: PMC3229113
